Organism: Homo sapiens
Source: Harmonizome dataset HPO Gene-Disease Associations
Set type: phenotype
Association: gene-phenotype associations by mapping disease genes to disease phenotypes
Measurement: association by data aggregation

Genes (245):
CCDC8, MAN1B1, BCR, NOTCH2, NECTIN1, SULF1, BMP1, SOX11, NLRP1, NOG, BAZ1B, CHST14, BRAF, ARX, UPF3B, TBCE, OBSL1, NEXMIF, AP1S2, VPS13B, RUNX2, NIPBL, XYLT1, SMC3, SATB2,
CRKL, CRTAP, SHH, ROR2, WNT5A, DYNC2H1, GLI2, UBE3B, BUB1B, CAMTA1, SCN4A, HDAC6, MOCS2, TNNT3, SH3PXD2B, SLCO5A1, ABCC9, OCLN, RAPSN, EFTUD2, COX7B, METTL23, ELN, ATP6V0A2, GNE,
ZDHHC9, CRBN, ARID1A, DOK7, KAT6B, FOXG1, B3GALT6, RAD21, KCNJ11, BCOR, MAP2K1, KIT, NBN, MYH3, FREM1, CUL7, YARS2, TBX1, RNF135, AP4E1, CHL1, GPC6, FLII, ABCC8, GTF2IRD1,
ANKRD11, KCNAB2, NFIX, ACTB, TCTN3, CD96, KRAS, COLEC11, MESP2, CLCF1, CHRND, ERCC1, SMAD4, LTBP4, CBL, MYH8, MAPK1, SRCAP, SLC2A10, PIK3CA, C12orf57, DPM1, TWIST2, WDR19, RFC2,
WDR35, AVP, MGP, ZBTB18, LIMK1, OCRL, KDM5C, TFAP2B, TBL2, PQBP1, MMACHC, KCNK9, FBN1, ANTXR1, TRIP11, LRP4, SMOC1, CNTN4, NELFA, NBAS, MED12, COL11A1, SHOC2, CHRNG, MEF2C,
ORC4, SMARCB1, ZC4H2, SC5D, TRAPPC9, DYNC2I1, SMARCA2, INPPL1, FLNA, NSUN2, EZH2, SUMF1, GCK, FGFR1, GABRD, ATP7A, IRX5, TRPS1, NSD2, LFNG, MID1, RAI1, PUF60, CASK, INS,
PIGV, UBA1, ADAMTSL2, PUS1, ERCC6, ALX4, COL11A2, CLIP2, RAB3GAP2, PDHA1, ARID1B, OFD1, NSD1, CHST3, TBC1D24, FAM111A, PAX3, SLC26A2, PIGT, BMP2, HES7, SHANK3, HOXB1, DOCK7, EXT1,
CHSY1, IFT80, MPC1, HDAC8, KIF11, ACTG1, IGF1R, LETM1, PLOD3, ADNP, SMC1A, TMCO1, KMT2A, PIEZO2, COG1, MEIS2, PTCH1, NALCN, OPHN1, TNNI2, TMEM70, PIGN, PITX2, GNPTAB, DYNC2I2,
KIFBP, PRDM16, CHRNA1, CDC6, SKIC3, CRLF1, RAB3GAP1, PTPRF, DLL3, TCF4, SMARCE1, TBC1D20, MAP2K2, NRAS, KIF7, HSD17B4, B3GLCT, CCBE1, TMEM237, FIG4, PIGL, AP3B1, MOCS1, SMS, TFAP2A,
HSPG2, FGF3, SEC23A, SNAI2, DHCR7, SMARCA4, FGFR2, KCNJ8, PTEN, FAT4, PTH1R, DIS3L2, TPM2, LARP7, RAB18, ADSL, COL2A1, GTF2I, SKI, FGD1

Gene set: abnormality of the philtrum
An abnormality of the philtrum. (Human Phenotype Ontology, HP_0000288)
Link: http://compbio.charite.de/hpoweb/showterm?id=HP:0000288
